primary autosomal recessive microcephaly 3
Xenopus tropicalis, Alliance of Genome Resources disease annotations

A primary autosomal recessive microcephaly that has material basis in homozygous or compound heterozygous mutation in the CDK5RAP2 gene on chromosome 9q33.

Identifier: DOID:0070286
Synonyms: CDK5RAP2-RELATED CONDITION; MCPH3
Parent terms: is a autosomal recessive primary microcephaly
Evidence codes: IEA electronic annotation

Associated genes (1):
- cdk5rap2 (CDK5 regulatory subunit associated protein 2): implicated via orthology, IEA based on CDK5RAP2 (Hsa)
